# autonomic nervous system development (GO:0048483)

Organism: Danio rerio
Source: FishEnrichr library GO Biological Process 2018
Set type: genes annotated to a Gene Ontology biological process

Genes (30):
tfap2b, chd8, ncln, hand2, kifbp, mapk10, gfra1a, sox8a, dennd3a, sox10, rad21a, phox2bb, utp25, phactr4a, foxd3, nup98, elp1, dennd3b, sema3d, sema3c, gfra2a, gdnfa, med24, sox8b, pax3a,
tbata, meis3, phactr4b, ret, gfra1b
